Organism: Homo sapiens
Source: Harmonizome
Statements describing functions of genes distilled from biomedical publications

## forked
Genes: BRIP1, CSTF3, RAD18, RECQL5, WRN, WRNIP1

## dystrophyassociated
Genes: CAV3, CNGA3, GUCY2D, LMNA

## b17
Genes: AR, UGT2B15, UGT2B17

## cdc42mediated
Genes: CDC42, PAK1

## phosphateinduced
Genes: C1QTNF3, EZR, MIR223, MSN, RDX

## brainreview
Genes: CAMK2G, GLS, KISS1

## tissuesjwa
Genes: ARL6IP5, XRCC1

## membranecurvaturedependent
Genes: ARF1, ARF6

## hemochromatosisassociated
Genes: HAMP, HFE, SLC40A1

## cdc42mrck
Genes: CDC42, CDC42BPA, ROCK1

## granulephagosome
Genes: GLRA2, TRPM2

## cdk11
Genes: CDK11A, CDK11B, CNOT2, EIF3F, SRSF7

## cdkinhibitor
Genes: CDKN1B, SKP2

## egfrpi3kaktmek12erk12
Genes: AKT1, EGFR, NFE2L2

## phosphatecoated
Genes: CXCL10, CXCL12

## migrationprone
Genes: MMP13, PTK2

## cordis
Genes: KCNH2, TNMD

## snai2slug
Genes: SNAI1, SNAI2

## egfroverexpressed
Genes: AURKA, EGFR

## tissueprotective
Genes: EPO, IL22, NGFR

## checkpointcontrol
Genes: BACH2, TP53

## systemderived
Genes: CDH5, CLDN5, TSHB

## saltinducible
Genes: CYP11A1, SIK1, SIK2

## phosphatase3
Genes: DUSP6, MAPK1, MAPK3

## useroriented
Genes: CGA, CGB5

## cdkindependent
Genes: CCNA2, CCND1, CCNE1, HSPB8

## egfrsrcsignaling
Genes: TGM1, TGM2

## transductionreview
Genes: SORBS1, SORBS2, SORBS3

## cdc20independent
Genes: BUB1B, CDC20, PTTG1

## moderatelyoxldl
Genes: CD36, PPARG


Collection: GeneRIF Biological Term Annotations
